Organism: Homo sapiens
Source: DSigDB
Evidence: kinase inhibitor profiling, GSK panel

Targets (4):
- IGF1R (insulin like growth factor 1 receptor): 10.24% of control activity at 1uM
- LTK (leukocyte receptor tyrosine kinase): 8.22% of control activity at 1uM
- INSR (insulin receptor): 4.54% of control activity at 1uM
- PTK2B (protein tyrosine kinase 2 beta): 9.37% of control activity at 0.1uM; 3.63% of control activity at 1uM

Compound: GSK1819799A
